# negative regulation of protein binding

Organism: Bos taurus
Source: Gene Ontology annotations
Aspect: biological process
Evidence codes: ISS sequence or structural similarity

Any process that stops, prevents, or reduces the frequency, rate or extent of protein binding.

Genes annotated directly (3):
- BAX (BCL2 associated X, apoptosis regulator): involved in, ISS
- GTF2F1 (general transcription factor IIF subunit 1): involved in, ISS
- ITGB1BP1 (integrin subunit beta 1 binding protein 1): involved in, ISS

Further genes annotated to more specific terms (1):
- PTPRF (protein tyrosine phosphatase receptor type F)

Identifier: GO:0032091
Synonyms: down regulation of protein binding; down-regulation of protein binding; downregulation of protein binding
Parent terms: is a regulation of protein binding; is a negative regulation of binding
Child terms with annotated genes: negative regulation of receptor binding (1)
